microRNA set: SMC4
Species: Homo sapiens
Database: miEAA, NPInter mature

microRNAs (9):
hsa-miR-190a-5p, hsa-miR-190b-5p, hsa-miR-199b-5p, hsa-miR-300, hsa-miR-330-3p, hsa-miR-340-5p, hsa-miR-381-3p, hsa-miR-431-5p, hsa-miR-6835-3p
